Gene list: PMC7300082-41598 2020 66556 MOESM11 ESM.xlsx-Supplementary Table 10-BCL6 BCL6
Species: Homo sapiens
Database: Enrichr library Rummagene transcription factors
Study: PMC7300082
Set type: gene sets mined from supplementary tables of open-access papers
Resource: https://rummagene.com/

Genes (26):
- ACO2 (aconitase 2)
- ADRA2C (adrenoceptor alpha 2C)
- CCDC28A (coiled-coil domain containing 28A)
- CCT7 (chaperonin containing TCP1 subunit 7)
- CDK8 (cyclin dependent kinase 8)
- CEP192 (centrosomal protein 192)
- CGRRF1 (cell growth regulator with ring finger domain 1)
- GALK2 (galactokinase 2)
- GAS1 (growth arrest specific 1)
- HBZ (hemoglobin subunit zeta)
- HKDC1 (hexokinase domain containing 1)
- HSPA5 (heat shock protein family A (Hsp70) member 5)
- IFNAR2 (interferon alpha and beta receptor subunit 2)
- IRF8 (interferon regulatory factor 8)
- ME1 (malic enzyme 1)
- MRPS22 (mitochondrial ribosomal protein S22)
- MYBBP1A (MYB binding protein 1a)
- PTGER3 (prostaglandin E receptor 3)
- RREB1 (ras responsive element binding protein 1)
- SH3BGR (SH3 domain binding glutamate rich protein)
- SHMT1 (serine hydroxymethyltransferase 1)
- SLC10A2 (solute carrier family 10 member 2)
- SLC12A2 (solute carrier family 12 member 2)
- SPHK1 (sphingosine kinase 1)
- SRD5A1 (steroid 5 alpha-reductase 1)
- TAP2 (transporter 2, ATP binding cassette subfamily B member)
